Set: small ribosomal subunit (GO:0015935)
Species: Danio rerio
Database: FishEnrichr library GO Cellular Component 2018
Set type: genes annotated to a Gene Ontology cellular component

Genes (41):
- eif2a (eukaryotic translation initiation factor 2A)
- eif2d (eukaryotic translation initiation factor 2D)
- imp3 (IMP U3 small nucleolar ribonucleoprotein 3)
- mcts1 (MCTS1 re-initiation and release factor)
- mrps14 (mitochondrial ribosomal protein S14)
- mrps16 (mitochondrial ribosomal protein S16)
- mrps18a (mitochondrial ribosomal protein S18A)
- mrps18c (mitochondrial ribosomal protein S18C)
- mrps5 (mitochondrial ribosomal protein S5)
- mrps9 (mitochondrial ribosomal protein S9)
- rack1 (receptor for activated C kinase 1)
- rps10 (ribosomal protein S10)
- rps11 (ribosomal protein S11)
- rps12 (ribosomal protein S12)
- rps13 (ribosomal protein S13)
- rps14 (ribosomal protein S14)
- rps15 (ribosomal protein S15)
- rps15a (ribosomal protein S15a)
- rps16 (ribosomal protein S16)
- rps18 (ribosomal protein S18)
- rps19 (ribosomal protein S19)
- rps2 (ribosomal protein S2)
- rps21 (ribosomal protein S21)
- rps23 (ribosomal protein S23)
- rps26 (ribosomal protein S26)
- rps26l (ribosomal protein S26, like)
- rps27
- rps27a (ribosomal protein S27a)
- rps27l (ribosomal protein S27 like)
- rps28 (ribosomal protein S28)
- rps29 (ribosomal protein S29)
- rps3 (ribosomal protein S3)
- rps4x (ribosomal protein S4 X-linked)
- rps5 (ribosomal protein S5)
- rps7 (ribosomal protein S7)
- rps8a (ribosomal protein S8a)
- rps8b (ribosomal protein S8b)
- rps9 (ribosomal protein S9)
- rpsa (ribosomal protein SA)
- si:dkey-159f12
- uba52 (ubiquitin A-52 residue ribosomal protein fusion product 1)
